# Gallbladder Disease 4

Organism: Homo sapiens
Source: Rat Genome Database disease ontology annotations
Evidence codes: EXP inferred from experiment; IAGP association of genotype and phenotype

Genes annotated directly (1):
- ABCG8 (ATP binding cassette subfamily G member 8): EXP from CTD; IAGP from ClinVar; IAGP from OMIM; 8 more

Identifier: DOID:9005000
Synonyms: GBD4
Parent terms: is a gallbladder disease
